NFATC1 (Homo sapiens): relations recorded in MSigDB transcription factor motif sets

NFATC1 has its expression controlled by ATF3; CREB1; IRF1; KAT2B; MEF2A; NR1H4; PAX2; ZBTB14.